Relations of Homo sapiens TRAIP in MSigDB transcription factor motif sets, through Pathway Commons

TRAIP has its expression controlled by ELF1; ELK1; GCM1; MAZ; NR3C1; PTF1A; SMAD3; SPI1; VDR; ZBTB18.